Organism: Homo sapiens
Source: Harmonizome dataset GeneRIF Biological Term Annotations
Set type: biological term
Association: gene-biological term associations from literature-supported statements describing functions of genes
Measurement: association by literature curation

Genes (244):
ABCA12, AFG3L2, AGK, ALOX5, APP, AQP1, AQP2, AQP4, ATAD3A, ATP11C, ATP5F1E, ATP5IF1, AUH, AURKB, AURKC, AVP, AVPR2, BAX, BCL2, BDNF, BIRC5, BPI, BRD4, BSND, BUB1,
CACNA1D, CBX5, CCDC39, CCDC40, CCL5, CCN2, CD151, CD4, CD81, CD82, CDC50A, CDCA8, CEACAM1, CENPC, CENPI, CENPT, CENPW, CFTR, CHD7, CIB2, CLCN1, CLCNKB, CMIP, CNMD, COCH,
COL1A1, COL2A1, COPS5, CP, CRP, CRX, CRYAB, CYGB, DAB1, DCLK1, DNAAF11, DNAAF3, DNAH7, DNAJC15, DPCD, DPP4, DSG1, DYSF, EDNRA, EGF, ELN, EMD, ENO1, EPPIN, ERCC6,
ESR1, F2, FASTKD2, FECH, FGF2, FGF3, FGFR3, FOXI1, FPGS, GALR1, GAP43, GATA6, GFRA1, GHSR, GJB2, GMCL1, GPR39, GRK1, GRM6, GRM8, HASPIN, HEBP2, HLA-A, HLA-B, HLA-DRB1,
HLA-G, HMX2, HMX3, HPSE, ICAM1, IL10, IL17A, IL1R2, INCENP, KCNH2, KCNJ1, KCNJ10, KCNK4, KCNK9, KCNMA1, KCNN4, KEAP1, KLF15, KRT16, KRT71, KRT73, KRT74, KRT75, LBR, LETM1,
LHX3, LMNA, LMNB1, LONP1, MAPT, MCM10, MCU, MECP2, MGMT, MICU1, MIS12, MKI67, MPV17, MSRB3, MT-ATP6, MT-TL1, MTNR1B, MTOR, MUC2, MYO6, MYO7A, MYOF, NAT10, NEU1, NEU3,
NLRP3, NME1, NPHS2, NRG1, NRM, NSL1, NTF3, NTRK2, NTSR2, NUP155, NXNL1, OPA1, OPA3, OTOF, OTOGL, OTX2, PAH, PAPPA, PDE4DIP, PGR, PHB1, PKD1, PKP1, POM121, POU3F4,
POU4F3, PPARG, PPARGC1A, PROM1, PRPH2, PTMA, PTPRD, RAB11B, RAC1, RDH11, RIMS2, RIPOR2, RPGR, RRP1B, RYR2, SATB1, SCN5A, SELE, SENP6, SFTPD, SGK1, SGK3, SHH, SIPA1, SLC12A3,
SLC12A7, SLC17A8, SLC25A19, SLC26A4, SLC26A5, SLC2A1, SLC4A11, SMAD3, SMDT1, SMPD2, SMPD3, SNX17, SOX9, SPACA1, SPACA4, SPEF1, SPG7, SSTR2, STAR, SUN1, SUN2, SYP, TACR1, TBC1D24, TFAP2A,
TJP2, TMC1, TMEM126A, TMEM43, TMIE, TNF, TNFSF18, TOMM20, TP53, TREM1, TRPM7, TTR, USH1G, VEGFA, VSX2, VWA1, WHRN, ZW10, ZWINT

Set: inner
